Organism: Escherichia coli K-12
Source: Gene Ontology annotations
Aspect: biological process
Evidence codes: IBA biological aspect of ancestor; IDA direct assay; IEA electronic annotation

Genes annotated directly (1):
- mfd (transcription-repair coupling factor): acts upstream of or within, IDA PMID:8465200 | involved in, IBA; IEA

GO term: transcription-coupled nucleotide-excision repair, DNA damage recognition
The identification of lesions on the actively transcribed strand of the DNA duplex as well as a small subset of lesions not recognized by the general nucleotide-excision repair pathway.
Identifier: GO:0000716
Parent terms: is a nucleotide-excision repair, DNA damage recognition; part of transcription-coupled nucleotide-excision repair
